# PMC6535786-ijbsv15p1104s1.xls-up-id

Organism: Homo sapiens
Source: Enrichr library Rummagene signatures
Set type: gene sets mined from supplementary tables of open-access papers
Resource: https://rummagene.com/

Labelled up (124):
DPY19L2P1, MVK, ITIH5, CITED1, H1-1, AREG, OASL, CSF3, DLX6, CDHR1, FABP4, ELANE, NPC1L1, SLC47A1, GPD1, PALMD, CHL1, TRARG1, FMO2, CYTL1, CHRNA5, NOS2, PRL, CMTM8, ABCD2,
RETREG1, MT3, ADH1C, PTH1R, ID1, SLC25A18, KCNK3, KCNC3, ACACB, GPX3, ADH1B, PAX7, QPRT, DPY19L2, SERINC2, SST, C1QL1, CKMT1B, LPCAT3, AQP7B, SHMT1, MTUS1, CKMT1A, SLC44A1, EBP,
ARHGEF26, FAM184B, IL33R, SLC47A2, AOC3, SLC7A8, SLC16A13, CES1, SLC6A6, TGFBR3, DUSP4, TMEM74, SPTB, RAMP1, FKBP5, LRRC4, CNTFR, GPD1L, DHRS9, SMOC2, TMEM135, NEBL, SLC19A3, PKD2L2, ADIPOQ,
PLIN4, PIM2, PLXNA4, ACAT2, TMEM176A, AQP3, IL1R2, HSD11B1, TMEM97, ADH1A, TNMD, SCD, LPL, TM7SF2, GABRA2, CACNA1G, NR1H3, MAOA, PPARG, ITIH1, ACE2, MATK, AQP7, CALCRL, FADS1,
PGD, SLC27A3, AQP7P3, EFNB2, LRFN1, CNR1, DHCR7, HSD17B7, DPY19L2P2, SEC14L4, BAIAP3, SCARB1, CEBPA, SLC9B1, CD36, MAOB, GHR, LGALS12, CES1P1, MLXIPL, ARHGAP6, INHBB, TYROBP, SLC40A1

Study: PMC6535786
